GO term: inositol catabolic process
Species: Canis lupus familiaris
Database: Gene Ontology annotations
Description: The chemical reactions and pathways resulting in the breakdown of inositol, 1,2,3,4,5,6-cyclohexanehexol, a growth factor for animals and microorganisms.
Identifier: GO:0019310
Synonyms: inositol breakdown; inositol catabolism; inositol degradation; vitamin Bh catabolic process; vitamin Bh catabolism
Parent terms: is a inositol metabolic process; is a polyol catabolic process
Aspect: biological process
Evidence codes: IBA biological aspect of ancestor; IEA electronic annotation

Genes annotated directly (1):
- MIOX (myo-inositol oxygenase): involved in, IEA; IBA
